Organism: Homo sapiens
Source: Rat Genome Database disease ontology annotations (part 1 of 2)
Further genes annotated only to more specific terms: 2665
Evidence codes: EXP inferred from experiment; IAGP association of genotype and phenotype; IDA direct assay

Genes annotated directly (585):
- PTPRD: IAGP from ClinVar PMID:25741868
- PIGA: IAGP from ClinVar PMID:19377476
- PLXNA3: IAGP from ClinVar PMID:25741868
- SAXO6: IAGP from ClinVar PMID:25741868
- KIF11: IAGP from ClinVar PMID:25741868
- PPP2R5C: IAGP from ClinVar PMID:25741868
- NDUFS1: IAGP from ClinVar PMID:25741868
- TUBA1A: IAGP from ClinVar PMID:18414213
- TRPV4: IAGP from ClinVar PMID:25741868
- ARHGAP6: IAGP from ClinVar PMID:25741868
- MED14: IAGP from ClinVar PMID:25741868
- CNOT9: IAGP from ClinVar PMID:25741868
- CAMK2B: IAGP from ClinVar; IAGP from ClinVar PMID:25741868
- STX1A: IAGP from ClinVar PMID:25741868
- PHF3: IAGP from ClinVar PMID:25741868
- SMCR8: IAGP from ClinVar PMID:25741868
- CAMK2G: IAGP from ClinVar PMID:25741868
- TSHZ3: IAGP from ClinVar PMID:25741868
- GTF3C3: IAGP from ClinVar PMID:25741868
- CRMP1: IAGP from ClinVar PMID:25741868
- FOXP4: IAGP from ClinVar PMID:25741868
- FCSK: IAGP from ClinVar PMID:25741868
- DHX37: IAGP from ClinVar; IAGP from ClinVar PMID:26539891; IAGP from ClinVar PMID:28492532
- SRPK3: IAGP from ClinVar PMID:25741868
- NSD2: IAGP from ClinVar PMID:25741868
- GIGYF2: EXP from CTD PMID:28191889
- TLK2: IAGP from ClinVar PMID:25741868
- WFS1: IAGP from ClinVar PMID:25741868
- TCF20: IAGP from ClinVar; IAGP from ClinVar PMID:25741868
- GRIN3B: IAGP from ClinVar PMID:25741868
- SNX14: IAGP from ClinVar PMID:25439728; IAGP from ClinVar PMID:25741868
- HECW2: IAGP from ClinVar; IAGP from ClinVar PMID:25741868
- BUB1B: IAGP from ClinVar PMID:25741868
- ATP1A3: IAGP from ClinVar PMID:15260953
- FBRSL1: IAGP from ClinVar PMID:25741868
- TNRC6B: EXP from CTD PMID:28191889; IAGP from ClinVar PMID:25741868
- THG1L: IAGP from ClinVar PMID:25741868
- KMT2D: IAGP from ClinVar PMID:20711175; IAGP from ClinVar PMID:24633898; IAGP from ClinVar PMID:25741868
- BMAL1: IAGP from ClinVar PMID:25741868
- RIMS1: EXP from CTD PMID:28191889
- PTK7: EXP from CTD PMID:28191889
- RNU5A-1: IAGP from ClinVar PMID:25741868
- PTGER4: IAGP from ClinVar PMID:25741868
- ALG13: EXP from CTD PMID:29942082
- SMARCA1: IAGP from ClinVar PMID:25741868
- CHD1: IAGP from ClinVar; IAGP from ClinVar PMID:25741868
- BRPF1: IAGP from ClinVar PMID:25741868
- TECPR2: IAGP from ClinVar PMID:25741868
- GABRB2: EXP from CTD PMID:29942082
- TET3: IAGP from ClinVar PMID:25741868
- PARP6 (poly(ADP-ribose) polymerase family member 6): IAGP from ClinVar PMID:25741868
- DIP2C: IAGP from ClinVar; IAGP from ClinVar PMID:25741868
- TENM2: IAGP from ClinVar PMID:25741868
- SYNGAP1: EXP from CTD PMID:28191889
- NTNG2 (netrin G2): IAGP from ClinVar; IAGP from ClinVar PMID:25741868
- SMC3: EXP from CTD PMID:28191889; IAGP from ClinVar; IAGP from ClinVar PMID:25741868
- GDF11: IAGP from ClinVar PMID:25741868
- KMT2A: EXP from CTD PMID:28191889; IAGP from ClinVar PMID:22795537; IAGP from ClinVar PMID:25741868
- MAPK8IP3: IAGP from ClinVar PMID:25741868
- GABRB3: EXP from CTD PMID:29942082
- KDM5B: IAGP from ClinVar PMID:25741868
- PTCHD1: IAGP from ClinVar PMID:25741868
- CERT1: EXP from CTD PMID:28191889
- ZMYM3: IAGP from ClinVar PMID:25741868
- CDC42: IAGP from ClinVar PMID:25741868; IAGP from ClinVar PMID:29394990
- ASXL3: EXP from CTD PMID:28191889; IAGP from ClinVar
- MAGEL2: IAGP from ClinVar PMID:25473036; IAGP from ClinVar PMID:25741868
- CA6: IAGP from ClinVar PMID:25741868
- H3-3A: IAGP from ClinVar PMID:25741868
- CLCN3 (Cl-/H+ antiporter 3): IAGP from ClinVar PMID:24033266
- OSGEP: IAGP from ClinVar PMID:25741868
- SYNE1: IAGP from ClinVar PMID:28492532
- NDUFB11: IAGP from ClinVar PMID:25741868
- CACNA1A: IAGP from ClinVar; IAGP from ClinVar PMID:25741868
- EHMT1: IAGP from ClinVar PMID:25741868
- TUBB3: IAGP from ClinVar PMID:25741868
- FANCA: IAGP from ClinVar PMID:25741868
- TRRAP: IAGP from ClinVar PMID:25741868
- SUPT16H: IAGP from ClinVar; IAGP from ClinVar PMID:25741868
- SPTAN1: IAGP from ClinVar PMID:25741868
- SMARCC2: IAGP from ClinVar PMID:25741868
- STX1B: IAGP from ClinVar PMID:25741868
- CUL3: EXP from CTD PMID:28191889; IAGP from ClinVar PMID:25741868
- MYRF: IAGP from ClinVar PMID:25741868
- COL6A2: IAGP from ClinVar PMID:25741868
- OXT: IAGP from ClinVar PMID:25741868
- VARS2: IAGP from ClinVar PMID:25741868
- MBOAT7: IAGP from ClinVar PMID:25741868
- KMT2B: IAGP from ClinVar PMID:25741868
- RAB39B (RAB39B, member RAS oncogene family): IAGP from ClinVar PMID:25741868
- DLGAP1: EXP from CTD PMID:28191889
- SUMF1: IAGP from ClinVar PMID:25741868
- MAST4: IAGP from ClinVar PMID:25741868
- AP1G1: IAGP from ClinVar PMID:25741868
- SLC35A2: IAGP from ClinVar PMID:25741868
- CPSF6: IAGP from ClinVar PMID:25741868
- HDAC8: IAGP from ClinVar PMID:25741868
- NALCN: IAGP from ClinVar PMID:25741868
- ECHS1: IAGP from ClinVar PMID:25741868
- NSD1: IAGP from ClinVar PMID:25741868
- SUZ12: IAGP from ClinVar PMID:25741868
- DDX3X: EXP from CTD PMID:28191889; IAGP from ClinVar; IAGP from ClinVar PMID:25741868
- XRN1 (5'-3' exoribonuclease 1): IAGP from ClinVar PMID:25741868
- CHD8: IAGP from ClinVar PMID:23160955; IAGP from ClinVar PMID:24998929; IAGP from ClinVar PMID:25741868
- MAP2K4 (mitogen-activated protein kinase kinase 4): IAGP from ClinVar PMID:25741868
- TRPC1: IAGP from ClinVar PMID:25741868
- COG4: IAGP from ClinVar PMID:25741868
- GRIA1: IAGP from ClinVar PMID:25741868
- ADCY5: EXP from CTD PMID:28191889
- NR4A2: IAGP from ClinVar PMID:25741868
- CHD9: IAGP from ClinVar PMID:25741868
- STAG2: IAGP from ClinVar PMID:25741868
- MTRFR: IAGP from ClinVar PMID:25741868
- CNTNAP2 (contactin associated protein 2): IDA PMID:28572274
- GRIA3: IAGP from ClinVar PMID:25741868
- NRAS: IAGP from ClinVar PMID:25741868
- FOXP1: EXP from CTD PMID:28191889; IAGP from ClinVar PMID:25741868
- PTPN23: IAGP from ClinVar PMID:25741868
- GNAO1: EXP from CTD PMID:29942082
- MYCBP2: IAGP from ClinVar PMID:25741868; IAGP PMID:36200388
- ARFGEF3: IAGP from ClinVar PMID:25741868
- DYRK1A: EXP from CTD PMID:28191889; IAGP from ClinVar PMID:25741868
- TBCK: IAGP from ClinVar PMID:25741868
- SP9: IAGP from ClinVar PMID:25741868
- HNRNPD: IAGP from ClinVar; IAGP from ClinVar PMID:25741868
- FRYL: IAGP from ClinVar PMID:25741868
- AAAS: IAGP from ClinVar PMID:11062474
- SLC6A8: IAGP from ClinVar PMID:25741868
- FGF13: IAGP from ClinVar PMID:25741868
- CSNK1G1: IAGP from ClinVar PMID:25741868
- SHANK3: IAGP from ClinVar PMID:25741868
- SYT1: IAGP from ClinVar PMID:25741868
- CHD3: IAGP from ClinVar PMID:25741868
- AKT3: IAGP from ClinVar PMID:22729224
- SCN8A (sodium voltage-gated channel alpha subunit 8): EXP from CTD PMID:29942082; IAGP from ClinVar PMID:24888894; IAGP from ClinVar PMID:25741868
- PALB2: IAGP from ClinVar PMID:25741868
- LMX1B: EXP from CTD PMID:20199424; IAGP from ClinVar PMID:25741868
- CLDN5: IAGP from ClinVar; IAGP from ClinVar PMID:36477332
- RBFOX1: IAGP from ClinVar PMID:25741868
- CACNA1C (calcium voltage-gated channel subunit alpha1 C): IAGP from ClinVar; IAGP from ClinVar PMID:25741868
- SEMA3B (semaphorin 3B): IAGP from ClinVar PMID:25741868
- ACTB: IAGP from ClinVar PMID:25741868
- MBD5: IAGP PMID:23422940; IAGP from ClinVar PMID:25741868
- GATA3: IAGP from ClinVar PMID:25741868
- SF3B1: IAGP from ClinVar PMID:25741868
- UBR5: IAGP from ClinVar PMID:25741868
- SHANK2: IAGP from ClinVar PMID:20473310
- RNU6ATAC: IAGP from ClinVar PMID:25741868
- H4C5: IAGP from ClinVar PMID:25741868
- AP4S1: IAGP from ClinVar PMID:16199547
- CHAMP1: IAGP from ClinVar PMID:25741868
- TMEM70: IAGP from ClinVar PMID:17576681
- CAMTA1 (calmodulin binding transcription activator 1): IAGP from ClinVar; IAGP from ClinVar PMID:25741868
- SMPD1 (sphingomyelin phosphodiesterase 1): IAGP from ClinVar PMID:22796693
- SUFU: IAGP from ClinVar PMID:25741868
- EFTUD2: IAGP from ClinVar PMID:25741868
- ATP7B: IAGP from ClinVar PMID:14962673; IAGP from ClinVar PMID:25741868
- LMBRD2: IAGP from ClinVar PMID:25741868
- VPS25: IAGP from ClinVar PMID:25741868
- USP7: IAGP from ClinVar PMID:25741868
- KALRN: IAGP from ClinVar PMID:25741868
- AGO2: IAGP from ClinVar PMID:25741868
- MED12: IAGP from ClinVar PMID:25741868
- HNRNPU: EXP from CTD PMID:29942082; IAGP from ClinVar PMID:25741868
- SCAMP5: IAGP from ClinVar PMID:25741868
- ALDH7A1: IAGP from ClinVar PMID:16491085
- MTR: IAGP from ClinVar PMID:25741868
- CTR9: IAGP from ClinVar PMID:17576681; IAGP from ClinVar PMID:25099282; IAGP from ClinVar PMID:25741868
- DRG1: IAGP from ClinVar PMID:25741868
- MCTP1: IAGP from ClinVar PMID:25741868
- XPO1: IAGP from ClinVar PMID:25741868
- ANKRD11: EXP from CTD PMID:28191889; IAGP from ClinVar; IAGP from ClinVar PMID:25741868
- WDFY3: EXP from CTD PMID:28191889; IAGP from ClinVar PMID:25741868
- ATP2B1: IAGP from ClinVar PMID:25741868
- DLG4: EXP from CTD PMID:28191889; IAGP from ClinVar PMID:25741868
- CHD7: IAGP from ClinVar; IAGP from ClinVar PMID:22033296; IAGP from ClinVar PMID:25741868
- ITFG2: IAGP from ClinVar PMID:25741868
- ILF2: EXP from CTD PMID:28191889
- FOXG1: EXP from CTD PMID:29942082; IAGP from ClinVar PMID:25741868
- UBE4A: IAGP from ClinVar PMID:25741868
- GRIN1: IAGP from ClinVar PMID:25741868
- TUBB2A: IAGP from ClinVar PMID:25741868
- PIK3CD: IAGP from ClinVar PMID:25741868
- WDR45 (WD repeat domain 45): EXP from CTD PMID:28191889
- YPEL3: IAGP from ClinVar PMID:25741868
- PLXNB3: IAGP from ClinVar PMID:25741868
- ARID2: IAGP from ClinVar; IAGP from ClinVar PMID:25741868
- MED13: IAGP from ClinVar PMID:25741868
- ZNF236: IAGP from ClinVar PMID:25741868
- H4C6: IAGP from ClinVar PMID:25741868
- IGF1: EXP from CTD PMID:34632857
- ITSN1: IAGP from ClinVar PMID:25741868
- SIN3A: IAGP from ClinVar PMID:25741868
- UBR4: IAGP from ClinVar PMID:25741868
- RFX3: IAGP from ClinVar PMID:25741868
- KDM3B: IAGP from ClinVar PMID:25741868
- TOP2B (DNA topoisomerase II beta): IAGP from ClinVar PMID:25741868; IAGP from ClinVar PMID:28492532
- POGZ: EXP from CTD PMID:28191889; IAGP from ClinVar PMID:25741868
- AGO1: IAGP from ClinVar PMID:25741868
- CDK19: IAGP from ClinVar PMID:25741868
- ARSF: IAGP from ClinVar PMID:25741868
- ZNF292: EXP from CTD PMID:28191889; IAGP from ClinVar; IAGP from ClinVar PMID:25741868; 2 more
- ARFGEF1: IAGP from ClinVar PMID:25741868
- GBA2: IAGP from ClinVar PMID:25741868
- SOX4: IAGP from ClinVar PMID:25741868
- EEF1A2 (eukaryotic translation elongation factor 1 alpha 2): EXP from CTD PMID:29942082; IAGP from ClinVar PMID:25741868
- SMARCA4: IAGP from ClinVar PMID:25741868
- CACNA2D1: IAGP from ClinVar PMID:25741868
- ZSWIM6: IAGP from ClinVar; IAGP from ClinVar PMID:25741868
- SYN1: IAGP from ClinVar; IAGP from ClinVar PMID:25741868
- HK1: IAGP from ClinVar PMID:25741868
- LONP1: IAGP from ClinVar PMID:25741868
- RNF170: IAGP from ClinVar PMID:25741868
- VPS53: IAGP from ClinVar PMID:25741868
- PROKR2: IAGP from ClinVar PMID:25741868
- BAP1: IAGP from ClinVar; IAGP from ClinVar PMID:25741868; IAGP from ClinVar PMID:28492532; 1 more
- BRAT1 (BRCA1 associated ATM activator 1): IAGP from ClinVar PMID:16199547; IAGP from ClinVar PMID:25741868
- PURA (purine rich element binding protein A): EXP from CTD PMID:29942082; IAGP from ClinVar PMID:25741868
- DOCK4: IAGP from ClinVar PMID:25741868
- TFE3: IAGP from ClinVar PMID:25741868
- SCN3A: IAGP from ClinVar PMID:25741868; IAGP from ClinVar PMID:28492532
- KCNQ2: EXP from CTD PMID:29942082; IAGP from ClinVar PMID:14534157
- SCN1A: EXP from CTD PMID:29942082
- DDX23: IAGP from ClinVar; IAGP from ClinVar PMID:25741868
- DIS3L2: IAGP from ClinVar PMID:25741868
- DNM1: EXP from CTD PMID:29942082
- ZBTB20: IAGP from ClinVar PMID:25741868
- EP300 (EP300 lysine acetyltransferase): IAGP from ClinVar; IAGP from ClinVar PMID:24728327; IAGP from ClinVar PMID:25741868
- ATRX: IAGP from ClinVar PMID:25741868
- TAOK1: IAGP from ClinVar PMID:25741868
- EP400: IAGP from ClinVar PMID:25741868
- BLM (BLM RecQ like helicase): IAGP from ClinVar PMID:23129629
- JAKMIP2: IAGP from ClinVar PMID:25741868
- ATP2B3: IAGP from ClinVar PMID:25741868
- CUX1: IAGP from ClinVar PMID:25741868
- ZC3H4: EXP from CTD PMID:28191889
- CARM1: IAGP from ClinVar PMID:25741868
- ADCY9: IAGP from ClinVar PMID:25741868
- SMARCA2: IAGP from ClinVar PMID:25741868
- AGRN: IAGP from ClinVar PMID:25741868
- CACNA1G: IAGP from ClinVar; IAGP from ClinVar PMID:25741868
- LTN1: IAGP from ClinVar PMID:25741868
- CDH23: IAGP from ClinVar PMID:25741868
- EXOSC9: IAGP from ClinVar PMID:25741868
- DCX: IAGP from ClinVar PMID:18414213; IAGP from ClinVar PMID:25741868
- TSC2: IAGP from ClinVar PMID:25741868
- ZDHHC9: IAGP from ClinVar; IAGP from ClinVar PMID:25741868
- CDK16: IAGP from ClinVar PMID:25741868
- CLN6: IAGP from ClinVar PMID:25741868
- FAT4: IAGP from ClinVar PMID:25741868
- SNAP25: EXP from CTD PMID:29942082; IAGP from ClinVar PMID:15044754
- AP2M1: IAGP from ClinVar PMID:25741868
- IQSEC2 (IQ motif and Sec7 domain ArfGEF 2): EXP from CTD PMID:29942082; IAGP from ClinVar PMID:25741868
- WAPL: IAGP from ClinVar PMID:25741868
- WAC: EXP from CTD PMID:28191889; IAGP from ClinVar PMID:25741868
- ARHGAP32: IAGP from ClinVar PMID:25741868
- KANSL3: IAGP from ClinVar PMID:25741868
- ADD3: IAGP from ClinVar PMID:25741868
- FRMPD4: IAGP from ClinVar PMID:25741868
- SETBP1: EXP from CTD PMID:28191889; IAGP from ClinVar PMID:25741868
- TCF7: IAGP from ClinVar PMID:25741868
- H3-3B: IAGP from ClinVar PMID:25741868
- SRGAP3: EXP from CTD PMID:28191889
- HIRA (histone cell cycle regulator): IAGP from ClinVar PMID:25363760
- EZH1: IAGP from ClinVar PMID:25741868
- SLC6A3: IAGP from ClinVar PMID:10889530
- KMT5B (lysine methyltransferase 5B): EXP from CTD PMID:28191889
- PAH: IAGP from ClinVar PMID:10479481
- PSMC3: IAGP from ClinVar PMID:25741868
- ARHGEF6: IAGP from ClinVar; IAGP from ClinVar PMID:18414213; IAGP from ClinVar PMID:25741868; 1 more
- SETD5: EXP from CTD PMID:28191889; IAGP from ClinVar PMID:23020937; IAGP from ClinVar PMID:25741868
- NBAS: IAGP from ClinVar PMID:25741868
- BCORL1: IAGP from ClinVar PMID:25741868
- NACC1: IAGP from ClinVar PMID:25741868
- ARID1A: IAGP from ClinVar; IAGP from ClinVar PMID:25741868
- VPS26C: IAGP from ClinVar PMID:25741868
- CUBN: IAGP from ClinVar PMID:25741868
- HCN1 (hyperpolarization activated cyclic nucleotide gated potassium channel 1): IAGP from ClinVar; IAGP from ClinVar PMID:25741868
- ASH1L: EXP from CTD PMID:28191889; IAGP from ClinVar PMID:25741868
- NRDE2: IAGP from ClinVar PMID:25741868
- EIF5A: IAGP from ClinVar PMID:25741868
- LTBP4: IAGP from ClinVar PMID:28492532
- ASL: IAGP from ClinVar PMID:25741868
- CBX1: IAGP from ClinVar PMID:25741868
- AHDC1: IAGP from ClinVar; IAGP from ClinVar PMID:25741868; IAGP from ClinVar PMID:28492532
- JMJD1C: IAGP from ClinVar; IAGP from ClinVar PMID:25741868; IAGP from ClinVar PMID:28492532
- ADNP: EXP from CTD PMID:28191889
- TUSC3: IAGP from ClinVar PMID:25741868
- SRRM2: IAGP from ClinVar; IAGP from ClinVar PMID:25741868
- CNOT1: IAGP from ClinVar PMID:25741868
- TBL1XR1: EXP from CTD PMID:28191889
- CSNK2B: IAGP from ClinVar PMID:25741868
- TANC2: EXP from CTD PMID:28191889; IAGP from ClinVar
- FANCE: IAGP from ClinVar PMID:25741868
- NCKAP1: EXP from CTD PMID:28191889; IAGP from ClinVar; IAGP from ClinVar PMID:25741868
- SLC35F1: IAGP from ClinVar PMID:25741868
- PLEKHG4B: IAGP from ClinVar PMID:25741868
- SKI: IAGP from ClinVar; IAGP from ClinVar PMID:23023332
- SSBP3: IAGP from ClinVar PMID:25741868
- WBP4: IAGP from ClinVar PMID:25741868
- TBR1: EXP from CTD PMID:28191889; IAGP from ClinVar PMID:25232744; IAGP from ClinVar PMID:25741868

Disease: Neurodevelopmental Disorders
These are a group of conditions with onset in the developmental period. The disorders typically manifest early in development, often before the child enters grade school, and are characterized by developmental deficits that produce impairments of personal, social, academic, or occupational functioning. (From DSM-V).
Identifier: DOID:9004429
Synonyms: child mental disorder; child mental disorders; disorders usually diagnosed in infancy, childhood or adolescence; Mental Disorders Diagnosed in Childhood; NEURODEVELOPMENTAL ABNORMALITY; neurodevelopmental disorder
Parent terms: is a disease of mental health; is a Developmental Disease
Child terms with annotated genes: pervasive developmental disorder (1499); hypomyelinating leukodystrophy 8 (2); neuronal ceroid lipofuscinosis 15 (1); neurodevelopmental disorder with cataracts, poor growth, and dysmorphic facies (1); Hengel-Maroofian-Schols syndrome (1); neurodevelopmental disorder with short stature, prominent forehead, and feeding difficulties (1); neurodevelopmental disorder with hypotonia and speech delay (1); Halperin-Birk syndrome (1); neurodevelopmental disorder with cardiomyopathy, spasticity, and brain abnormalities (1); neurodevelopmental disorder with seizures and gingival overgrowth (1); Nil-Deshwar neurodevelopmental syndrome (1); STAD syndrome (1); leukodystrophy and cerebellar atrophy (1); neurodevelopmental disorder with ataxia and brain abnormalities (1); neurodevelopmental disorder with hypotonia, poor growth, dysmorphic facies, and agammaglobulinemia (1); Tayoun-Maawali syndrome (1); aplasia cutis-enamel dysplasia syndrome (1); congenital myelofibrosis with anemia, neutropenia, developmental delay, and ocular abnormalities (1); neurodevelopmental disorder with regression, abnormal movements, loss of speech, and seizures (1); Harel-Yoon syndrome (1); Stolerman neurodevelopmental syndrome (2); Alkuraya-Kucinskas syndrome (1); Shukla-Vernon syndrome (1); neurodevelopmental disorder with involuntary movements (2); intellectual disability (1825); separation anxiety disorder (2); communication disorder (501); stereotypic movement disorder (85); tic disorder (21); mutism (16); learning disability (172); NEURODEVELOPMENTAL DISORDER WITH HYPERKINETIC MOVEMENTS AND DYSKINESIA (1); NEURODEVELOPMENTAL DISORDER WITH HYPOTONIA, SEIZURES, AND ABSENT LANGUAGE (3); Neurodevelopmental Disorder with Impaired Speech and Hyperkinetic Movements (1); Khan-Khan-Katsanis Syndrome (1); NEURODEVELOPMENTAL DISORDER WITH MICROCEPHALY, SEIZURES, AND NEONATAL CHOLESTASIS (1); Lopes-Maciel-Rodan Syndrome (1); Neurodevelopmental Disorder with Seizures and Speech and Walking Impairment (1); Neurodevelopmental Disorder with Microcephaly, Epilepsy, and Hypomyelination (1); ENDOVE SYNDROME, LIMB-BRAIN TYPE (1); CEBALID Syndrome (2); NEURODEVELOPMENTAL DISORDER WITH DYSMORPHIC FACIES, SLEEP DISTURBANCE, AND BRAIN ABNORMALITIES (1); Neurodevelopmental Disorder with Growth Retardation, Dysmorphic Facies, and Corpus Callosum Abnormalities (1); USMANI-RIAZUDDIN SYNDROME, AUTOSOMAL DOMINANT (1); NEURODEVELOPMENTAL DISORDER WITH HYPOTONIA AND VARIABLE INTELLECTUAL AND BEHAVIORAL ABNORMALITIES (3); DWORSCHAK-PUNETHA NEURODEVELOPMENTAL SYNDROME (1); LI-GHORBANI-WEISZ-HUBSHMAN SYNDROME (1); NEURODEVELOPMENTAL DISORDER WITH DYSMORPHIC FACIES AND DISTAL SKELETAL ANOMALIES (1); Neurodevelopmental Disorder with Seizures and Brain Abnormalities (1); Hao-Fountain Syndrome (2); Immunoskeletal Dysplasia with Neurodevelopmental Abnormalities (1); Neurodevelopmental Disorder with Hypotonia and Cerebellar Atrophy, with or without Seizures (1); neurodevelopmental disorder with microcephaly, arthrogryposis, and structural brain anomalies (6); NEURODEVELOPMENTAL DISORDER WITH CEREBRAL ATROPHY AND VARIABLE FACIAL DYSMORPHISM (1); Nabais Sa-de Vries Syndrome, Type 1 (1); NEURODEVELOPMENTAL DISORDER WITH HYPOTONIA AND DYSMORPHIC FACIES (1); NEURODEVELOPMENTAL DISORDER WITH DYSMORPHIC FACIES AND SKELETAL AND BRAIN ABNORMALITIES (1); NEURODEVELOPMENTAL DISORDER WITH HEARING LOSS AND SPASTICITY (1); Okur-Chung Neurodevelopmental Syndrome (1); NEURODEVELOPMENTAL DISORDER WITH ABSENT LANGUAGE AND VARIABLE SEIZURES (1)
